Organism: Canis lupus familiaris
Source: Gene Ontology annotations
Aspect: molecular function
Evidence codes: IBA biological aspect of ancestor; IEA electronic annotation

Genes annotated directly (3):
- GPHA2 (glycoprotein hormone alpha 2): enables, IBA; IEA
- GPHB5 (glycoprotein hormone subunit beta 5): enables, IEA
- PSMC5 (proteasome 26S subunit, ATPase 5): enables, IEA

GO term: thyrotropin-releasing hormone receptor binding
Binding to a receptor for thyrotropin-releasing hormone, a tripeptide hormone that is produced by the hypothalamus and stimulates the release of thyroid-stimulating hormone (TSH) and prolactin by the anterior pituitary.
Identifier: GO:0031531
Synonyms: thyrotropin releasing hormone receptor binding
Parent terms: is a G protein-coupled receptor binding; is a peptide hormone receptor binding
